Factor: ZNF3 (zinc finger protein 3) (part 1 of 2)
Species: Homo sapiens
Database: GTRD 20.06
Method: at least one ChIP-seq meta-cluster of the factor in the promoter, -1000 to +100 bp from the transcription start site

Bound genes (4948):
A2M, AAAS, AADACP1, AAK1, AANAT, AAR2, AARS2, ABALON, ABCA11P, ABCA17P, ABCA3, ABCA7, ABCB6, ABCC4, ABCE1, ABCF1, ABHD14A, ABHD14A-ACY1, ABHD14B, ABHD16A, ABHD17B, ABHD3, ABHD5, ABL1, ABR,
ABRAXAS2, ABT1, AC002310.4, AC002470.1, AC002480.4, AC004054.1, AC004156.1, AC004637.1, AC004771.3, AC004825.2, AC004839.2, AC004895.1, AC004908.2, AC005086.2, AC005229.4, AC005256.1, AC005332.4, AC005520.5, AC005786.2, AC005828.4, AC005920.1, AC006076.1, AC006157.1, AC006441.1, AC006483.2,
AC007250.1, AC007347.1, AC007731.3, AC008403.3, AC008406.2, AC008434.1, AC008438.2, AC008440.3, AC008572.1, AC008608.2, AC008655.1, AC008667.1, AC008667.4, AC008686.1, AC008735.1, AC008738.1, AC008738.3, AC008878.4, AC009065.7, AC009095.1, AC009133.4, AC009163.7, AC009812.1, AC009961.1, AC010327.5,
AC010336.2, AC010487.3, AC010654.1, AC010907.2, AC011498.1, AC011586.1, AC012291.2, AC013546.1, AC015802.4, AC015871.4, AC016405.2, AC016586.1, AC016738.1, AC016773.1, AC017083.1, AC018653.1, AC018926.2, AC019131.1, AC020659.2, AC020910.5, AC021016.3, AC022098.4, AC022146.2, AC022364.1, AC022511.1,
AC022784.6, AC023137.1, AC023347.1, AC025048.1, AC025442.1, AC026803.2, AC027307.3, AC034102.3, AC048341.2, AC055811.3, AC067930.1, AC068675.1, AC069213.1, AC073508.3, AC073842.1, AC073957.1, AC074286.1, AC078846.1, AC079305.1, AC079305.3, AC079313.2, AC079949.1, AC079949.2, AC083843.2, AC084018.1,
AC084125.4, AC084871.1, AC087289.2, AC087518.1, AC087623.2, AC090912.1, AC091212.1, AC091979.2, AC092117.1, AC092171.4, AC092431.1, AC092687.3, AC093152.1, AC093496.1, AC093732.1, AC098934.4, AC100793.2, AC100835.1, AC103843.1, AC103952.1, AC104123.1, AC104187.1, AC104662.2, AC104695.4, AC104984.3,
AC105429.1, AC110769.2, AC111182.1, AC114730.1, AC114956.3, AC118553.1, AC120024.1, AC120498.9, AC124067.4, AC124276.1, AC126696.1, AC130343.2, AC132872.1, AC133919.2, AC134349.1, AC135050.5, AC137590.1, AC137630.3, AC137936.1, AC142472.1, AC145207.7, AC145285.3, AC145285.6, AC243585.2, AC244453.2,
AC245014.3, AC245052.1, ACAA1, ACAD11, ACADSB, ACAT1, ACAT2, ACBD4, ACBD5, ACLY, ACMSD, ACOT2, ACOT7, ACOT8, ACOX1, ACOX2, ACP2, ACSL1, ACSL3, ACSL6, ACSL6-AS1, ACSS2, ACSS3, ACTB, ACTL6B,
ACTN1, ACTN1-DT, ACTN4, ACTR2, ACTR3, ACTR3B, ACVR1, ACY1, ACY3, ADAM10, ADAM17, ADAMTS13, ADAMTS14, ADAMTSL5, ADAP2, ADAT2, ADAT3, ADCK1, ADCY4, ADCY7, ADD3-AS1, ADGRB3, ADGRD1, ADGRF3, ADGRV1,
ADH6, ADNP, ADO, ADRM1, AEBP2, AFF1, AFG1L, AFG2B, AFG3L2, AFMID, AGA, AGPAT3, AGRN, AHCTF1, AHCY, AHI1, AHNAK, AHR, AHSA2P, AHSG, AIDA, AIG1, AIMP2, AJ009632.2, AJM1,
AJUBA, AK2, AK6, AKAIN1, AKAP1, AKAP1-DT, AKAP10, AKAP11, AKAP2, AKAP7, AKR1A1, AKR1C3, AKT2, AKTIP, AL009181.1, AL023693.1, AL023806.1, AL034349.1, AL035420.3, AL050403.2, AL080251.1, AL080276.2, AL109945.1, AL121583.1, AL121906.1,
AL132801.1, AL135905.1, AL137802.2, AL138762.1, AL138831.1, AL138831.2, AL139099.4, AL139246.5, AL139287.1, AL139288.1, AL158151.4, AL158152.2, AL160291.1, AL160313.1, AL161785.2, AL162591.2, AL353708.3, AL354892.1, AL355490.2, AL355870.1, AL356309.1, AL356310.1, AL356652.1, AL358472.4, AL358933.1,
AL359182.1, AL360012.1, AL360270.3, AL391335.1, AL392046.1, AL392172.1, AL450344.3, AL513211.1, AL513320.1, AL590068.1, AL590822.1, AL592071.1, AL592295.4, AL592402.1, AL592494.2, AL596094.1, AL627171.1, AL645608.7, AL645941.1, AL645941.3, AL663074.1, AL691482.3, AL732314.6, AL807752.2, AL807757.2,
ALAS1, ALCAM, ALDH3A2, ALDH3B1, ALDH7A1, ALDOA, ALG1, ALG10, ALG12, ALG2, ALG3, ALKBH2, ALKBH5, ALKBH7, AMBP, AMD1, AMOTL2, ANAPC1, ANAPC10, ANAPC5, ANG, ANGEL1, ANKLE2, ANKMY1, ANKMY2,
ANKRA2, ANKRD11, ANKRD13A, ANKRD13C, ANKRD23, ANKRD24, ANKRD33B, ANKRD37, ANKRD39, ANKRD40, ANKRD46, ANKRD49, ANKRD50, ANLN, ANO10, ANP32A, ANP32B, ANTKMT, ANXA2, ANXA2R, ANXA2R-AS1, ANXA4, ANXA9, AOPEP, AP000547.3,
AP000769.2, AP001107.5, AP001160.2, AP001269.4, AP002433.1, AP002761.2, AP002770.1, AP003068.1, AP003068.3, AP003119.1, AP003119.3, AP003306.1, AP003419.2, AP004609.3, AP005329.3, AP1AR, AP1B1, AP2S1, AP3B2, AP3S1, AP3S2, AP4E1, AP5M1, APBB1IP, APC2,
APEH, APEX1, API5, APIP, APLP2, APOA1, APOB, APOH, APPBP2, APPL1, APRT, ARAP1, ARAP3, ARF1, ARF4, ARFGEF1, ARFGEF1-DT, ARFGEF2, ARFRP1, ARHGAP21, ARHGAP26, ARHGAP27, ARHGAP5, ARHGEF1, ARHGEF12,
ARHGEF2, ARHGEF2-AS1, ARHGEF25, ARHGEF37, ARHGEF6, ARHGEF7, ARID1A, ARID1B, ARID2, ARID3A, ARID4B, ARIH2, ARL1, ARL15, ARL16, ARL2, ARL2-SNX15, ARL2BP, ARL4A, ARL5B, ARL6, ARL6IP6, ARL8B, ARMC1, ARMC12,
ARMC5, ARMC6, ARMC8, ARMH1, ARPC2, ARPC5L, ARPP19, ARRDC1, ARRDC2, ARRDC3, ARRDC3-AS1, ASAH1, ASAP3, ASB16-AS1, ASGR1, ASGR2, ASPH, ASPHD1, ASXL1, ATAD2, ATAD2B, ATAD3A, ATF3, ATF4, ATF5,
ATF6, ATF7-NPFF, ATF7IP2, ATG12, ATG13, ATG16L1, ATG16L2, ATG4B, ATG4D, ATG5, ATL2, ATL3, ATP2A1, ATP2A1-AS1, ATP2C2, ATP5F1B, ATP5F1C, ATP5F1E, ATP5IF1, ATP5ME, ATP5MK, ATP5PD, ATP6V0CP3, ATP6V0D1-DT, ATP6V1A,
ATP6V1D, ATP6V1G1, ATP6V1H, ATP8B3, ATR, ATXN1L, ATXN2, ATXN2L, AUNIP, AURKAIP1, AVL9, AXIN2, AXL, B3GALNT2, B3GALT6, B3GNT3, B4GALNT1, BACC1, BACH2, BAG1, BAG4, BAG6, BAIAP2, BANF1, BANP,
BAP1, BARHL1, BATF, BATF3, BAX, BAZ1A, BAZ2B, BBC3, BBIP1, BBLN, BBOF1, BBOX1, BBS10, BBS2, BCAN-AS2, BCAP29, BCAR3, BCAS4, BCAT1, BCAT2, BCKDK, BCL2L1, BCL2L12, BCL2L13, BCL7C,
BCL9L, BCYRN1, BDP1, BEND3, BHLHE40, BHLHE40-AS1, BICDL1, BICRA, BICRA-AS2, BICRAL, BIRC3, BIRC6, BLMH, BMI1, BMP4, BMS1, BMS1P4, BMS1P4-AGAP5, BNIP2, BOLA1, BORA, BORCS5, BORCS7, BORCS8, BRD2,
BRD4, BRD9, BRF1, BRICD5, BRIP1, BROX, BRSK1, BRSK2, BRWD1, BTG2, BTG2-DT, BTN3A1, BX323046.1, BZW1, BZW1-AS1, BZW2, C10orf88, C11orf24, C11orf58, C11orf68, C11orf98, C12orf57, C14orf119, C15orf40, C15orf61,
C16orf95-DT, C17orf100, C17orf75, C19orf25, C19orf38, C19orf53, C19orf81, C1orf105, C1orf122, C1orf232, C1orf53, C1orf56, C1QBP, C1QL4, C1QTNF6, C1RL, C21orf58, C21orf91, C2orf42, C2orf72, C2orf76, C2orf78, C3, C3orf18, C3orf38,
C4orf46, C6orf47, C6orf62, C7orf25, C8orf76, C8orf82, C8orf88, C9orf85, CA8, CAAP1, CAB39, CAB39L, CABLES1, CACNA1D, CACNB3, CACTIN, CACYBP, CAD, CADM2, CADPS2, CALM1, CALM3, CALML4, CALR3, CAMK1,
CAMK2B, CAMK2D, CAMK2G, CAMKK2, CAMSAP2, CAMTA2, CAND1, CANX, CAP1, CAPG, CAPN10-DT, CAPN15, CAPN3, CAPRIN1, CAPS2, CAPZA1, CARD19, CARHSP1, CARHSP1-DT, CASC11, CASC3, CASD1, CASKIN2, CASP10, CATSPERG,
CBARP, CBFA2T3, CBLB, CBLL1, CBLL1-AS1, CBX1, CBX2, CBX4, CBX8, CC2D1A, CC2D1B, CC2D2B, CCAR1, CCAR2, CCDC102B, CCDC106, CCDC107, CCDC112, CCDC116, CCDC117, CCDC12, CCDC127, CCDC136, CCDC138, CCDC159,
CCDC183, CCDC194, CCDC22, CCDC47, CCDC57, CCDC6, CCDC7, CCDC71, CCDC78, CCDC83, CCDC85C, CCDC88A, CCDC88B, CCDC88C, CCDC88C-DT, CCDC9, CCDC91, CCDC92, CCDC92B, CCDC97, CCN2, CCNB1, CCNC, CCND3, CCNG2,
CCNJ, CCNL1, CCNQ, CCNT1, CCNYL1, CCP110, CCPG1, CCS, CCT2, CCT3, CCT6B, CCZ1B, CD109, CD24, CD2BP2, CD82, CD83, CD8A, CDA, CDAN1, CDC16, CDC20, CDC20-DT, CDC25B, CDC25C,
CDC27, CDC37, CDC37L1, CDC37L1-DT, CDC40, CDC42BPA, CDC42EP1, CDC42EP4, CDC45, CDC73, CDCA7, CDIP1, CDK19, CDK5RAP1, CDKL3, CDKN2AIP, CDKN2C, CDR2, CEACAM16-AS1, CEBPA, CEBPA-DT, CEBPB, CEBPG, CELF1, CENPA,
CENPC, CENPP, CENPT, CENPU, CEP164, CEP170, CEP19, CEP20, CEP250, CEP290, CEP295, CEP43, CEP57, CEP70, CEPT1, CERCAM, CERS6, CERT1, CES2, CES5A, CETN3, CETN3-AS1, CFAP263, CFAP36, CFAP418,
CFAP43, CFAP52, CFAP74, CFAP97, CFB, CFD, CFDP1, CFL1, CFL2, CGGBP1, CGRRF1, CHCHD1, CHCHD10, CHCHD5, CHCHD7, CHCT1, CHD1, CHD1L, CHD2, CHD6, CHD8, CHD9, CHD9NB, CHDH, CHID1,
CHILL1, CHLSN, CHMP4C, CHMP5, CHN2, CHP1, CHPF2, CHRAC1, CHST12, CHST15, CHST9, CHUK, CIAO2B, CIAPIN1, CIB4, CIC, CIDECP1, CILK1, CIRBP, CITED2, CITED4, CKAP2L, CKLF, CLASP1, CLCN3,
CLCN7, CLDN1, CLDN16, CLDN6, CLEC16A, CLEC4OP, CLGN, CLIC1, CLIP1, CLIP2, CLK3, CLK4, CLN5, CLNS1A, CLPX, CLUL1, CLYBL, CMIP, CMTM3, CMTM8, CMTR2, CNBP, CNGA1, CNIH1, CNKSR3,
CNN2, CNN3, CNNM2, CNNM3, CNNM4, CNOT1, CNOT10, CNOT4, CNOT7, CNOT9, CNP, CNTD1, CNTRL, COA1, COA4, COA7, COG1, COL16A1, COLEC11, COMMD10, COMMD2, COMMD8, COMT, COMTD1, COPA,
COPB2, COPB2-DT, COPS5, COPS6, COPS7A, COPS7B, COQ10A, COQ5, COQ7, COQ7-DT, COQ8A, COQ8B, COQ9, COTL1, COX16, COX19, COX20, COX6B1, COX6C, COX7A2, COX7A2L, COX7C, CP, CPB2, CPD,
CPEB1, CPEB1-AS1, CPEB2, CPEB2-DT, CPLX1, CPLX2, CPNE1, CPNE7, CPQ, CPSF1, CPSF4, CPSF4L, CRACR2B, CRAT, CREB3L4, CREBL2, CRELD1, CRELD2, CREM, CRIPT, CRISPLD2, CRK, CRKL, CRLS1, CROCC,
CRPPA, CRTC1, CRTC3, CSE1L-DT, CSK, CSKMT, CSNK1A1, CSNK1D, CSNK1G2, CSNK2A1, CSNK2B, CSPP1, CSRNP1, CSRP1, CSTF3, CSTF3-DT, CTBP1, CTBP1-DT, CTC1, CTDP1, CTDSP1, CTDSP2, CTNNA1, CTNNA1-AS1, CTNNAL1,
CTNNB1, CTNNBIP1, CTR9, CTSA, CTSB, CTSD, CTSW, CTSZ, CTTN, CTXN2, CUEDC1, CUL1, CUL4A, CUL5, CUL7, CUTA, CUX1, CWC22, CXADR, CXXC1, CYB561A3, CYB561D2, CYB5R1, CYB5R4, CYCS,
CYP1B1-AS1, CYP20A1, CYP2U1, CYP3A43, CYP4V2, CYP51A1, CYP51A1-AS1, CYREN, CZIB, CZIB-DT, DAB2IP, DALRD3, DAPK2, DBI, DBNDD1, DBNDD2, DBP, DCAF1, DCAF11, DCAF15, DCAF17, DCAF8, DCAKD, DCBLD2, DCP1A,
DCPH1, DCTPP1, DDB2, DDHD1, DDHD1-DT, DDIT4, DDOST, DDR1, DDX1, DDX19A, DDX19B, DDX31, DDX39A, DDX43, DDX50, DDX51, DDX54, DDX55, DDX56, DDX59, DDX6, DEAF1, DECR1, DECR2, DEDD,
DEK, DENND10, DENND1C, DENND2B, DENND3, DENND3-AS1, DENND4A, DENND4B, DENND4C, DENND6A, DEPDC7, DEPP1, DERL2, DESI2, DET1, DFFA, DGAT1, DGAT2, DGAT2L7P, DGCR8, DHDDS, DHODH, DHPS, DHRS4, DHRS4-AS1,
DHX16, DHX29, DHX30, DHX33, DHX34, DHX36, DHX38, DHX9, DIABLO, DICER1, DICER1-AS1, DIP2A, DIP2B, DIPK2A, DLC1, DLEU2, DLGAP4, DLX2, DLX2-DT, DMAC2L, DMBX1, DMGDH, DMPK, DMTF1-AS1, DNA2,
DNAAF10, DNAAF3, DNAAF5, DNAAF8, DNAI1, DNAJB1, DNAJB11, DNAJB4, DNAJB5, DNAJB9, DNAJC10, DNAJC11, DNAJC19, DNAJC27, DNAJC27-AS1, DNAJC8, DNAJC9, DNAJC9-AS1, DNALI1, DNLZ, DNM1L, DNMT3A, DNMT3B, DNPEP, DNPEP-AS1,
DNPH1, DOCK1, DOCK5, DOCK7, DOCK7-DT, DOK1, DOLPP1, DONSON, DOP1A, DOT1L, DPF1, DPH5, DPH5-DT, DPH6, DPH7, DPM2, DPP3, DPP9, DPY19L3, DR1, DRAM1, DRAP1, DRC4, DRC8, DRC9,
DRG2, DSE, DSP, DSP-AS1, DST, DSTYK, DTL, DTNBP1, DTWD1, DUS1L, DUS3L, DUSP1, DUSP10, DUSP12, DUSP28, DUSP3, DUSP6, DUSP9, DYM, DYNC1H1, DYNC2I1, DYNC2I2, DYNLL1, DZANK1, E2F2,
E2F5, E2F6, EAF1, EARS2, EBAG9, EBF4, EBLN3P, ECE2, ECH1, ECHDC1, ECHDC3, ECI1, ECI2, ECI2-DT, EDEM3, EDF1, EDRF1, EEA1, EED, EEF1A1, EEF1AKMT3, EEF1D, EEF1G, EEF2, EEF2K,
EEFSEC, EEIG1, EFCAB13, EFCAB5, EFCAB7, EFEMP2, EFHD1, EFL1, EGFL7, EHD1, EHD2, EHHADH, EHMT1, EHMT2, EIF1, EIF1AD, EIF2B3, EIF2B4, EIF2D, EIF2S1, EIF3A, EIF3B, EIF3E, EIF3F, EIF3M,
EIF4A1, EIF4A2, EIF4A3, EIF4B, EIF4EBP2, EIF4G1, EIF4G2, EIF5A2, EIF5B, ELANE, ELAVL1, ELF3, ELK3, ELL2, ELMO1, ELN-AS1, ELOA, ELOB, ELOVL1, ELOVL2, ELOVL2-AS1, ELP2, ELP5, ELP6, EMBP1,
EMC1, EMC1-AS1, EMC3, EMC6, EMC7, EMC9, EMD, EME2, EMID1, EML2, EML6, EMP2, ENAM, ENDOD1, ENDOV, ENKUR, ENO1, ENO1-AS1, ENOSF1, ENPP3, ENSG00000004866, ENSG00000063587, ENSG00000064489, ENSG00000105889, ENSG00000120709,
ENSG00000124224, ENSG00000141858, ENSG00000141979, ENSG00000144455, ENSG00000145979, ENSG00000150526, ENSG00000156273, ENSG00000158169, ENSG00000158747, ENSG00000159216, ENSG00000169093, ENSG00000170919, ENSG00000178882, ENSG00000180385, ENSG00000181222, ENSG00000185168, ENSG00000186184, ENSG00000186854, ENSG00000188002, ENSG00000196295, ENSG00000196605, ENSG00000196826, ENSG00000197536, ENSG00000197912, ENSG00000198211,
ENSG00000200084, ENSG00000203321, ENSG00000203761, ENSG00000212127, ENSG00000213204, ENSG00000214465, ENSG00000215447, ENSG00000215790, ENSG00000215838, ENSG00000215878, ENSG00000216331, ENSG00000216519, ENSG00000216775, ENSG00000217862, ENSG00000218018, ENSG00000218027, ENSG00000218772, ENSG00000220412, ENSG00000223398, ENSG00000223473, ENSG00000223478, ENSG00000223503, ENSG00000223508, ENSG00000223734, ENSG00000223745,
ENSG00000224032, ENSG00000224086, ENSG00000224094, ENSG00000224157, ENSG00000224467, ENSG00000224505, ENSG00000225205, ENSG00000225264, ENSG00000225407, ENSG00000225807, ENSG00000225969, ENSG00000226239, ENSG00000226314, ENSG00000226435, ENSG00000226499, ENSG00000227014, ENSG00000227036, ENSG00000227038, ENSG00000227398, ENSG00000227482, ENSG00000227492, ENSG00000227959, ENSG00000228044, ENSG00000228175, ENSG00000228201,
ENSG00000228265, ENSG00000228274, ENSG00000228288, ENSG00000228293, ENSG00000228393, ENSG00000228624, ENSG00000228801, ENSG00000229388, ENSG00000230091, ENSG00000230124, ENSG00000230185, ENSG00000230216, ENSG00000230310, ENSG00000230438, ENSG00000230526, ENSG00000230555, ENSG00000230647, ENSG00000230695, ENSG00000232504, ENSG00000232909, ENSG00000233396, ENSG00000233487, ENSG00000233825, ENSG00000234350, ENSG00000234476,
ENSG00000234624, ENSG00000234678, ENSG00000234705, ENSG00000235020, ENSG00000235042, ENSG00000235084, ENSG00000235189, ENSG00000235214, ENSG00000235501, ENSG00000235586, ENSG00000235944, ENSG00000236008, ENSG00000236269, ENSG00000236352, ENSG00000236514, ENSG00000236519, ENSG00000236643, ENSG00000237042, ENSG00000237301, ENSG00000237499, ENSG00000238123, ENSG00000238141, ENSG00000238290, ENSG00000239280, ENSG00000239969,
ENSG00000240006, ENSG00000240216, ENSG00000241146, ENSG00000242073, ENSG00000242198, ENSG00000242390, ENSG00000243243, ENSG00000244036, ENSG00000244167, ENSG00000244879, ENSG00000245322, ENSG00000245552, ENSG00000245910, ENSG00000245958, ENSG00000246263, ENSG00000246560, ENSG00000246889, ENSG00000247324, ENSG00000247735, ENSG00000247844, ENSG00000248461, ENSG00000249406, ENSG00000249740, ENSG00000250159, ENSG00000250244,
ENSG00000250264, ENSG00000250666, ENSG00000251301, ENSG00000251445, ENSG00000251685, ENSG00000252690, ENSG00000253196, ENSG00000253257, ENSG00000253355, ENSG00000253410, ENSG00000253480, ENSG00000254197, ENSG00000254233, ENSG00000254363, ENSG00000254610, ENSG00000254635, ENSG00000254732, ENSG00000254860, ENSG00000255050, ENSG00000255073, ENSG00000255145, ENSG00000255432, ENSG00000255439, ENSG00000255517, ENSG00000255568,
ENSG00000255872, ENSG00000255921, ENSG00000256028, ENSG00000256159, ENSG00000256377, ENSG00000256566, ENSG00000256632, ENSG00000256646, ENSG00000256825, ENSG00000256861, ENSG00000256950, ENSG00000257135, ENSG00000257364, ENSG00000257379, ENSG00000257800, ENSG00000257878, ENSG00000257921, ENSG00000258017, ENSG00000258101, ENSG00000258186, ENSG00000258325, ENSG00000258446, ENSG00000258457, ENSG00000258542, ENSG00000258653,
ENSG00000258655, ENSG00000258674, ENSG00000258704, ENSG00000258790, ENSG00000258941, ENSG00000258957, ENSG00000258999, ENSG00000259132, ENSG00000259171, ENSG00000259235, ENSG00000259251, ENSG00000259349, ENSG00000259353, ENSG00000259579, ENSG00000259641, ENSG00000259699, ENSG00000259709, ENSG00000259827, ENSG00000259843, ENSG00000259984, ENSG00000260101, ENSG00000260156, ENSG00000260249, ENSG00000260475, ENSG00000260493,
ENSG00000260565, ENSG00000260608, ENSG00000260742, ENSG00000260806, ENSG00000261067, ENSG00000261094, ENSG00000261202, ENSG00000261348, ENSG00000261416, ENSG00000261423, ENSG00000261459, ENSG00000261514, ENSG00000261717, ENSG00000261884, ENSG00000262099, ENSG00000262560, ENSG00000262772, ENSG00000262801, ENSG00000262879, ENSG00000263020, ENSG00000263293, ENSG00000263307, ENSG00000263627, ENSG00000263963, ENSG00000264187,
ENSG00000264538, ENSG00000264630, ENSG00000264668, ENSG00000264772, ENSG00000264914, ENSG00000266120, ENSG00000266929, ENSG00000266973, ENSG00000267001, ENSG00000267002, ENSG00000267036, ENSG00000267121, ENSG00000267179, ENSG00000267228, ENSG00000267395, ENSG00000267446, ENSG00000267477, ENSG00000267598, ENSG00000267737, ENSG00000267750, ENSG00000267751, ENSG00000268364, ENSG00000268744, ENSG00000268858, ENSG00000268870,
ENSG00000268889, ENSG00000270177, ENSG00000270299, ENSG00000270316, ENSG00000270332, ENSG00000270982, ENSG00000271040, ENSG00000271784, ENSG00000271849, ENSG00000272104, ENSG00000272139, ENSG00000272146, ENSG00000272162, ENSG00000272273, ENSG00000272384, ENSG00000272410, ENSG00000272455, ENSG00000272523, ENSG00000272524, ENSG00000272562, ENSG00000272647, ENSG00000272657, ENSG00000272662, ENSG00000272679, ENSG00000272752,
ENSG00000272762, ENSG00000272869, ENSG00000272888, ENSG00000272931, ENSG00000272980, ENSG00000272994, ENSG00000273015, ENSG00000273106, ENSG00000273154, ENSG00000273217, ENSG00000273345, ENSG00000273571, ENSG00000273596, ENSG00000273654, ENSG00000273674, ENSG00000273734, ENSG00000274322, ENSG00000274760, ENSG00000274874, ENSG00000275161, ENSG00000275646, ENSG00000276470, ENSG00000277524, ENSG00000277830, ENSG00000278013,
ENSG00000278050, ENSG00000278144, ENSG00000278498, ENSG00000278922, ENSG00000278952, ENSG00000278953, ENSG00000278986, ENSG00000279048, ENSG00000279063, ENSG00000279119, ENSG00000279212, ENSG00000279283, ENSG00000279306, ENSG00000279363, ENSG00000279491, ENSG00000279581, ENSG00000279584, ENSG00000279613, ENSG00000279630, ENSG00000279663, ENSG00000279691, ENSG00000279742, ENSG00000279799, ENSG00000279822, ENSG00000279852,
ENSG00000279859, ENSG00000279886, ENSG00000280004, ENSG00000280050, ENSG00000280057, ENSG00000280132, ENSG00000280220, ENSG00000280233, ENSG00000280266, ENSG00000280326, ENSG00000280331, ENSG00000280367, ENSG00000280426, ENSG00000280530, ENSG00000280734, ENSG00000281126, ENSG00000281501, ENSG00000282278, ENSG00000282804, ENSG00000282988, ENSG00000283208, ENSG00000283321, ENSG00000283411, ENSG00000283515, ENTPD1-AS1,
ENTPD2, ENTPD7, ENY2, EOLA1, EOLA1-DT, EP400, EP400P1, EPAS1, EPB41, EPB41L4B, EPB41L5, EPM2A, EPM2A-DT, EPS15, EPS8, EPS8L3, ERAP1, ERBB3, ERCC1, ERCC5, ERCC6L2, ERCC6L2-AS1, ERI1, ERI2, ERMAP,
ERO1A, ERP44, ERRFI1, ERVH48-1, ESCO1, ESCO2, ESD, ESRRA, ESYT3, ETAA1, ETFA, ETFDH, ETNK1, ETNK1-DT, EVA1B, EVI5, EWSR1, EXD1, EXD2, EXOC5, EXOC7, EXOSC1, EXOSC3, EXOSC6, EXOSC7,
EXTL1, EXTL3, EXTL3-AS1, EZH2, EZR, FAABTP, FAAH, FAAP20, FABP1, FABP5P3, FADD, FADS1, FADS2, FADS6, FAHD1, FAIM, FAM107B, FAM114A2, FAM120A, FAM120AOS, FAM133B, FAM184A, FAM186A, FAM193A, FAM220A,
FAM227B, FAM234A, FAM76B, FAM89A, FAM8A1, FANCA, FANCD2, FANCI, FAR1, FARS2, FASN, FBF1, FBLN2, FBXL15, FBXL17, FBXL18, FBXL5, FBXL8, FBXO11, FBXO15, FBXO17, FBXO2, FBXO22, FBXO28, FBXO30,
FBXO31, FBXO33, FBXO34, FBXO34-AS1, FBXO44, FBXO5, FBXO9, FBXW7, FBXW8, FCGRT, FCHO1, FCHSD2, FCRLB, FER, FERMT1, FES, FGA, FGF22, FGFR4, FGFRL1, FGG, FGGY, FGL1, FHAD1, FHL2,
FHOD1, FIBP, FIP1L1, FKBP1A, FKBP1B, FKBP2, FKBP3, FKBP8, FKBP9, FLCN, FLJ30679, FLJ38576, FLOT1, FLYWCH2, FMC1, FMC1-LUC7L2, FMO5, FN1, FN3KRP, FNDC3A, FNDC3B, FNDC4, FNIP1, FOSL2, FOXA1,
FOXA2, FOXA3, FOXJ1, FOXJ3, FOXK2, FOXN2, FOXO3, FOXP1, FOXP4, FOXP4-AS1, FOXQ1, FOXRED2, FPGS, FRAT1, FRG1, FRG1-DT, FRG1BP, FRG1CP, FRS2, FSCN1, FSD1, FSIP1, FTH1, FTSJ3, FUBP1,
FUCA1, FUCA2, FUS, FUT5, FXN, FYN, FZD1, FZD4, FZD4-DT, FZD5, G3BP1P1, G6PC3, GABBR1, GABPB1, GADD45B, GALE, GALK2, GALNS, GALNT10, GALNT11, GAMT, GANC, GAPDH, GAR1, GAR1-DT,
GARNL3, GARS1, GART, GAS2, GAS5, GATA2, GATAD1, GATAD2A, GATM, GBF1, GCC2, GCC2-AS1, GCFC2, GCH1, GCHFR, GCKR, GCLC, GCN1, GDF15, GDF5, GDF9, GDI2, GEMIN5, GEMIN7, GEN1,
GET1, GFAP, GFER, GFI1B, GFOD1, GFPT1, GGACT, GGCX, GGPS1, GIGYF1, GIPC2, GIT1, GLB1, GLB1L, GLDC, GLG1, GLI4, GLIPR2, GLIS2, GLMN, GLO1, GLOD4, GLRA1, GLRX, GLRX3,
GLT8D2, GLUD1, GLUD1P3, GLUL, GMDS-DT, GMPPA, GMPS, GNA13, GNAS, GNG10, GNG5, GNL1, GNL3, GNPAT, GNPNAT1, GNPTG, GOLGA2, GOLGA3, GOLGA7B, GOLGA7B-DT, GOLGA8A, GOLGA8B, GOLGB1, GOLIM4, GOLM2,
GOLT1A, GOLT1B, GOPC, GORASP1, GPALPP1, GPANK1, GPAT3, GPATCH11, GPBP1L1, GPER1, GPI, GPN3, GPR107, GPR137, GPR158, GPR160, GPR17, GPR6, GPRC5C, GPRIN2, GPS2, GPX1, GPX4, GRB7, GREB1,
GRHL1, GRHPR, GRK4, GRK6, GRM1, GRM2, GRM4, GRN, GRSF1, GRWD1, GSDMD, GSE1, GSK3B-DT, GSPT1, GSS, GSTCD, GSTO1, GSTZ1, GTF2A1, GTF2A1-AS1, GTF2A2, GTF2H4, GTF2I, GTF2IP12, GTF3A,
GTF3C1, GTF3C3, GTF3C5, GTPBP1, GTPBP2, GTPBP3, GUF1, GUSB, GYPC, GYS1, H1-10, H1-2, H1-4, H2AC15, H2AC16, H2AC17, H2AC20, H2AC6, H2AC7, H2AC8, H2AZ2, H2AZ2-DT, H2BC12, H2BC15, H2BC16P,
H2BC17, H2BC21, H2BC3, H2BC4, H2BC5, H2BC6, H2BC7, H2BC8, H3-3A, H3-3B, H3C12, H3C6, H3C9P, H4C5, H4C6, H6PD, HAAO, HACD3, HADH, HADHA, HADHB, HAGH, HAGHL, HAL, HAPSTR1,
HARBI1, HAUS4, HAVCR1, HBP1, HCFC1R1, HCFC2, HCG15, HCG20, HCG25, HCG27, HCG9, HCP5, HDAC1, HDAC10, HDAC11, HDAC11-AS1, HDAC2, HDAC3, HDAC4, HDAC4-AS1, HDAC7, HDDC2, HDDC3, HDGFL2, HDHD3,
HEATR6, HEBP2, HECTD1, HECTD4, HELQ, HEMK1, HEMK2, HERC3, HERPUD1, HES1, HES4, HESX1, HEXD, HEXIM1, HEXIM2, HGD, HGS, HHATL, HIKESHIP2, HINT3, HIPK3, HIRA, HIRIP3, HIST1H3B, HIST1H3C,
HJV, HK1, HLA-DMA, HLCS-AS1, HLF, HLTF, HM13-AS1, HMG20A, HMG20B, HMGA1, HMGB1, HMGB2, HMGCR, HMGN1, HMGN4, HMGXB4, HNF1A, HNF1A-AS1, HNRNPA0, HNRNPA3, HNRNPAB, HNRNPF, HNRNPH1, HNRNPH3, HNRNPL,
HNRNPLL, HNRNPR, HNRNPU, HNRNPUL1, HNRNPUL2, HNRNPUL2-BSCL2, HOOK2, HOXC-AS1, HOXC6, HOXC9, HPCAL1, HPS3, HPS6, HRH3, HSD11B1L, HSD17B1-AS1, HSD17B2, HSD17B7, HSF2BP, HSP90AA1, HSP90AB1, HSPA1B, HSPA4, HSPA5-DT, HSPA6,
HSPA7, HSPA8, HSPA9, HSPB1, HSPB6, HSPBAP1, HSPD1, HSPE1, HSPE1-MOB4, HSPH1, HTD2, HTR5A, HUS1, HVCN1, HYAL1, HYAL3, HYCC1, HYI, HYI-AS1, HYKK, HYPK, IARS1, IBA57-DT, IBTK, ICAM4,
ICE2, ID1, ID2, ID2-AS1, IDE, IDH1, IDH1-AS1, IDH3B, IER3, IER3IP1, IER5, IFFO2, IFI35, IFI6, IFT140, IFT25, IFT38, IFT46, IFT56, IFTAP, IGF2BP1, IGF2BP3, IGFBP3, IGHA2, IGHMBP2,
IGLV1-51, IGSF23, IGSF8, IKZF3, IKZF5, IL12RB1, IL17RC, IL18R1, IL1RAP, IL27, IL34, IL4I1, IL5, IL6ST, IL6ST-DT, ILF2, ILF3, ILF3-DT, ILKAP, IMMT, IMPA1, IMPDH2, INAVA, ING3, ING4,
INO80, INO80B, INO80D, INPP5D, INPP5J, INPPL1, INSR, INSRR, INTS11, INTS12, INTS15, INTS4, INTS5, INTS6L, INTS6L-AS1, INTS8, IP6K2, IPO7, IPO9, IPO9-AS1, IQANK1, IQCC, IQCE, IQCH-AS1, IQCK,
IQCN, IQGAP2, IQSEC1, IRAG1-AS1, IREB2, IRF1, IRF2, IRF2-DT, IRF2BP1, IRF2BP2, IRF3, IRF9, IRS1, ISG15, ISG20L2, ISLR2, IST1, ITCH, ITFG2, ITFG2-AS1, ITGA5, ITGA9-AS1, ITGAL, ITGAV, ITGB2
